OLFML2A (Homo sapiens): relations recorded in MSigDB transcription factor motif sets

OLFML2A has its expression controlled by ATF3; ELF2; ITGAL; NF1; NHLH1; NR3C1; TCF3; VDR; ZEB1.